Organism: Homo sapiens
Source: miEAA, miRPathDB GO Molecular function mature

microRNAs (8):
hsa-miR-133b, hsa-miR-196b-5p, hsa-miR-193b-3p, hsa-miR-34a-5p, hsa-miR-126-3p, hsa-miR-182-5p, hsa-miR-22-3p, hsa-miR-374c-3p

microRNA set: deoxyribonuclease activity
